Organism: Sus scrofa
Source: Gene Ontology annotations
Aspect: biological process
Evidence codes: IEA electronic annotation

Genes annotated directly (1):
- TREM2 (triggering receptor expressed on myeloid cells 2): involved in, IEA

GO term: positive regulation of synapse pruning
Any process that activates or increases the frequency, rate or extent of synapse pruning.
Identifier: GO:1905808
Synonyms: up regulation of synapse disassembly; up-regulation of synapse disassembly; upregulation of synapse disassembly
Parent terms: is a positive regulation of cellular component organization; is a regulation of synapse pruning
Regulates: positively regulates synapse pruning
